NON RARE IN EUROPE: Autism ORPHA:106
Homo sapiens, Enrichr library Orphanet Augmented 2021

Set type: genes associated with a disease
Resource: http://www.orphadata.org/

Genes (115):
ABI2, ACTL6B, ADCY1, ADCYAP1R1, ADGRA1, ADGRB3, ADGRL3, AMER2, ASTN1, ATCAY, ATP1B2, ATRNL1, AUTS2, BRINP1, BSN, CACNA1B, CADM2, CADPS, CAMKV, CCDC177, CELF3, CHD8, CHRNA4, CLASP2, CLVS2,
CNTN2, CNTNAP2, CPLX2, CSRNP3, CTNNA2, CTNND2, DCLK1, DLG2, DPYSL5, EIF4E, ELAVL3, EN2, ERC2, FAT3, FUT9, GABRB3, GALNT17, GAP43, GDAP1L1, GPM6B, GRIA2, GRIA4, GRID2, GRIK3, GRM3,
KCNC1, KCNJ9, KCNQ2, KIF1A, KIF1B, KIF5A, KIF5C, LHFPL4, LRRTM3, LSAMP, MAGI2, MAPK4, MECP2, MET, NCAN, NEFM, NLGN3, NLGN4X, NOL4, NOVA1, NRXN1, NSG2, NTRK3, NXPH1, OLFM3,
OPCML, PAK3, PAK5, PCDH8, PLP1, PPFIA2, PTCHD1, PTPN5, PTPRZ1, RAB39B, RAB3C, SALL3, SCG3, SEPTIN3, SHANK2, SHANK3, SHISA6, SLC35F1, SLC8A2, SLC9A9, SLITRK1, SLITRK3, SNAP91, SRRM4, ST8SIA3,
STMN2, STMN4, SYT4, TCEAL2, TCEAL5, TMEM132B, TMEM151B, TMEM179, TTBK1, TTYH1, UNC13A, UNC5D, VSTM2A, WNK3, ZDHHC22
